beta-1 adrenergic receptor binding
Danio rerio, Gene Ontology annotations

Binding to a beta-1 adrenergic receptor.

Identifier: GO:0031697
Parent terms: is a adrenergic receptor binding
Aspect: molecular function
Evidence codes: IBA biological aspect of ancestor

Genes annotated directly (1):
- magi2a (membrane associated guanylate kinase, WW and PDZ domain containing 2a): enables, IBA
